# lateral mesoderm development

Organism: Rattus norvegicus
Source: Gene Ontology annotations
Aspect: biological process
Evidence codes: IEA electronic annotation; ISO sequence orthology

The process whose specific outcome is the progression of the lateral mesoderm over time, from its formation to the mature structure.

Genes annotated directly (1):
- Mesp1 (mesoderm posterior bHLH transcription factor 1): involved in, IEA; ISO

Genes annotated directly: acts upstream of or within, ISO (4):
- Bmpr1a (bone morphogenetic protein receptor type 1A)
- Tead1 (TEA domain transcription factor 1)
- Tead2 (TEA domain transcription factor 2)
- Yap1 (Yes1 associated transcriptional regulator)

Further genes annotated to more specific terms (7):
- Cited2 (Cbp/p300 interacting transactivator with ED-rich tail 2)
- Foxf1 (forkhead box F1)
- Nodal (nodal growth differentiation factor)
- Shh (sonic hedgehog signaling molecule)
- Smad2 (SMAD family member 2)
- Smo (smoothened, frizzled class receptor)
- Taf10 (TATA-box binding protein associated factor 10)

Identifier: GO:0048368
Synonyms: lateral plate mesoderm development
Parent terms: is a mesoderm development; is a mesenchyme development
Child terms with annotated genes: determination of left/right asymmetry in lateral mesoderm (5); lateral mesoderm morphogenesis (2)
